Organism: Mus musculus
Source: TFLink, small- and large-scale evidence (part 3 of 3)

Targets, continued:
Qsox1, Nsfl1c, Dnttip2, Wdr77, Tmem170, G6pdx, Tyw1, Zfp148, Mpdz, Pfdn5, Nckap1, Rpl13a, Fam219b, Nubp1, Cisd3, Men1, Dtd2, Stag2, Scfd2, Hcrtr2, Mis12, Pcsk6, Lin37, Gap43, Ppa1,
Srsf4, Necab1, Keap1, Atg4c, Pofut2, Hspb6, Dcun1d1, Slc15a5, Fbxo31, Elovl6, Gtf3a, Irak1, Lcp1, Wasl, Slc24a5, Ramacl, Ago2, Polr3d, Blmh, Ip6k2, Epha6, Klf2, Muc1, Naa40, Lamb2,
Ippk, Inpp4a, Rhobtb1, Sbf2, Eed, Dpep1, Gng5, Sptbn1, Mtf1, Npcd, Lipt1, Ccdc50, Fam13a, Tro, Dusp3, Gfod1, Tnpo3, Psmc4, Calr3, Tbcb, Hspa4, Adipor1, Gxylt1, Ccbe1, Mettl25,
Rap1a, Triqk, Slc25a40, Timm17a, Hoxd3, Rps27a, Sf1, Cacng3, 4833439L19Rik, Rabggtb, Snu13, Bub3, Zmynd19, Epb41l4b, Trmt44, Vps18, Tank, Tomm34, Numbl, Rbmx2, Tomm22, Dmd, Tlcd2, Arc, Slc25a36,
Bcap31, Prdx6, Tstd3, Dpf3, Supt4a, Sec63, Sntb1, Abat, Dnajb1, Cdc27, Prim2, Fdxacb1, 4930522L14Rik, Zc3h3, Anxa2, Thoc2l, Mcmbp, Rbms2, Dyrk1b, Pmf1, Tpst1, C1rb, Slc25a46, Haus5, Prpsap1,
Knstrn, Gm9958, Ubqln1, Slfnl1, Zbtb8os, Hmg20b, Ccdc127, Ccdc159, Hmox1, Six4, Zdhhc18, Anapc5, Wdr17, Ccdc120, Ints3, Dnajc14, Cyp2u1, Ptprn2, Cdc42ep4, Zfp593, Pimreg, Dus1l, Galntl6, Gm973, Med29,
Polr3a, Mzf1, Tedc2, Gbgt1, Pde7b, Bbs1, Usp8, Abt1, Obsl1, Shisa2, Col25a1, Ldah, Jkamp, Magoh, Mmp11, Slc6a4, Cdc40, St6galnac6, Taf4, Unc50, Rab3ip, Uba7, Slc18b1, Rabggta, Ric8b,
Atf2, Plod1, Asl, Wdhd1, Rpl36, Cul4b, Kdm5b, Kif3a, Tnfaip6, Ncln, Gtf2b, Emx2, Mtnd6, Asb1, Bcl6, Cited2, Plppr4, Plxna2, Dcun1d3, Mrpl44, Layn, Lsm5, Rap1gds1, Snrpa, Bphl,
Slc12a5, Nedd8, Nckap5l, Ptbp1, Atic, Smim14, Chst14, Itgav, Mak, Cpd, Parp9, Nrip1, Lrrc40, Rabac1, Mcc, Gapdh, Ppia, Dnah7c, Rtn4, Bpnt1, Mterf1a, Dbil5, Zbtb5, Tex9, Abca3,
Rhbdd2, Ddx25, Rps27l, Crkl, Ano6, Rfwd3, Rrp7a, Jmjd1c, Dnah17, Intu, Fam120b, Il1r1, Bloc1s1, Cdh4, Eral1, Coro2a, Uncx, Cimip5, Klhl15, Tmem259, Rbm3, 5530401A14Rik, Tmco4, Rpl22l1, Dgkq,
Nmt2, Slc2a1, Cybc1, Ltbp1, Dnaaf11, Nfib, Uqcrc1, Adamts17, Cldn1, Slc41a1, Acmsd, Ttc24, Usp28, Rgs2, Tmem219, Gsta4, Hddc3, Cfap91, Cdc6, Eif1ax, Rbbp4, Dleu7, Gcfc2, Socs7, Sgcg,
Akr1b8, Lrrc75b, Zfp598, Rif1, Atp10d, Cptp, Sem1, Dcun1d4, Yju2, Tfb2m, Nme6, Apmap, Iqch, Fam114a2, Hacd1, Ndc1, Igsf9b, Mettl14, Pot1a, Txndc11, N4bp2l2, Iqcc, Ercc1, Col2a1, Gcsh,
Tmem67, Oaz2, Mcrs1, Cbx1, Cisd2, Clba1, Grwd1, Palm, Tlnrd1, Hmgcl, Prkacb, St3gal5, Glrx5, Gfus, Raf1, Cc2d2a, Zfp947, Zfp426, Plekhf1, Ubr7, Ephb1, Paf1, Cpm, Mapk1, Entrep3,
Ptpn13, Mesd, Mrpl19, Zc3h15, Pdzd2, Ushbp1, Mettl5, Arl6ip1, Dnajc16, Hint2, Aldh4a1, Prrt2, Mrps34, Rpp40, Daglb, Bcl2l12, Unc13b, Prkca, Ifngr1, Dzank1, Ccr5, Znrf3, Fkbp1b, Prmt6, Anln,
Sema5b, Tbp, Kdsr, Psrc1, Znrd2, Zfp397, Them4, Oard1, Zbtb46, Txnip, Sppl3, Dph5, Cldnd1, Sox12, Grem2, Wac, Chd3, Ctdsp1, Kiss1r, Picalm, Trim16, Atrx, Rgs10, Trappc2, Kti12,
Elk1, Cacybp, Anapc16, Lpin2, Nrarp, Mrpl16, Psmd2, Nsun7, Acadm, Rragc, Gprc5c, Stag1, Nipa2, Vwc2l, Fam13c, Ranbp17, Bbs7, Rora, Rmp64, Pcyt1a, Gm42688, Trim35, Tpcn1, Bahd1, Whamm,
Gm28539, Snapin, Cic, Tspan13, Socs5, Cep68, Ankrd39, Tfap4, Gpn3, Tnfsf11, Zgpat, Ndfip1, Tmem65, Fam133b, Tnrc6a, Pot1b, Med21, Thg1l, Mob2, Minar2, Nfam1, Spag4, Zfp937, Syngr2, Unk,
Arhgap20, Cdc42ep5, Plaa, Ppp3cb, Grk4, Map2k7, Uchl3, Commd7, Pisd, Ect2l, Tspan5, Sdhb, Frmd6, Myef2, Hif3a, Ciao3, Prx, Supv3l1, Ssmem1, Ap5s1, Gpbp1l1, Insyn1, Snx10, Unc119b, Eme2,
Map1s, Rad23a, Cacfd1, Pigyl, Rbm15, Plek, Serinc1, Ccdc63, Lims1, Zfp612, Mvd, Prdx2, Mrpl46, Dhx57, Ier2, Mdm2, Dyrk2, Cep85, Ndufb9, Slc16a4, Slc7a11, Eci2, Plekha8, Nf1, Tbc1d4,
Nme2, Fsip1, Zfp644, Pabpc5, Wls, Lonp1, Tmem184b, Umps, Exog, Ptcd1, Tox4, Shisal2b, Acadvl, Alcam, 4933415A04Rik, Pals1, Ndufs1, Dnajc8, Spats2l, Wdr46, Kif2a, Yipf6, Qtrt2, Ttll7, Csrp2,
Rprd1b, Cox16, Fan1, Suox, Apex1, Ciart, Crtc1, Actr1b, Kcnd2, Crk, Arnt2, Fbxl3, Supt5, Pcyox1l, Msi1, Nphp4, Mbd2, Ndufb8, Ppp1r12c, Espl1, Tiam2, Maged2, Ppp2r5a, Rundc3a, Mcat,
Ermn, Gfm1, Bcl2, Smpd1, Foxn3, Gm21992, Fndc3a, Gm43552, Gtf2e2, Gabpb1, Slc30a5, Kif17, Clrn1, B4galt1, Mrps31, Vps72, Tyms, Rpusd4, Srrd, Pbx1, Cln6, Nop58, Slc19a2, Stim2, Rnd2,
Cpa2, Atg4d, Zwint, Bcl2l2, Pde4d, Bcat1, Foxd1, Snx19, Vkorc1l1, Vsig10, Eif4a1, C2cd3, Wrn, Laptm4b, Gm7008, Galnt2, Pcgf1, Tbc1d16, H4c1, Paqr7, Mrpl51, Elovl1, Gm10190, Fam171b, Taz,
Mfap1a, Gcc2, H2ax, Parg, Kbtbd11, Igsf3, Lmbr1l, Tbce, Cdh1, Jdp2, Casp8, BC106179, Spata31e2, Dlgap4, Hck, Lpar1, Fig4, Shisa3, Atp5mk, Vps52, Mrps30, Timm13, Meaf6, Glul, Lin7c,
Tbca, Tmem184c, Myl6b, Tut4, Med7, Ivns1abp, Gnpda2, Tmem41b, Mpst, Prdx3, 2210016L21Rik, Fank1, Hivep1, Zfp866, Cabin1, Nnat, 3300002I08Rik, Atp6v1d, Castor2, Tmem53, Slc16a14, Hus1, Prr23a1, Rab22a, Fam43a,
Psmd10, Hmga1, Mrps26, Siah3, S100a1, Grn, Tex14, Spef2, Man1b1, Ska2, Calm3, Nhs, Wdr91, Epdr1, Dennd6b, Brme1, Traip, Snapc5, Ctnna1, Prelid3b, Pcgf5, Ipmk, Fbxl6, Vegfa, Exoc6b,
Hira, Zar1, Smarcd2, Dsc2, Ehd1, Nsmf, Trim59, 4933424G06Rik, Erg28, Elp6, Fhl3, Ighmbp2, Ppib, Zc3h4, Pttg1, Gm10715, Dact1, Rpl9, Kif2c, Tmem169, Snx8, Gopc, Tada2a, Ube3b, Lemd2,
Hykk, Hdac6, Map3k20, Sccpdh, Capns1, Zc3h11d, Traf4, Gdf9, Mmachc, Ggact, Cox5b, Usp40, Rnf123, Sae1, Nkapd1, Orc1, Actr5, Cklf, Plekhb2, Alg8, Palld, Hoga1, Sarm1, Sort1, Alg12,
Fut10, Nrbp1, Adgrl1, Abr, D130043K22Rik, BC034090, Kdm4a, Rab5c, Rab11fip5, Rpusd1, Pbdc1, Casp9, Tfap2b, Zfhx3, Ttc16, Nrf1, Spin1, Cpne1, Zfp94, Atxn2, Chd9, Nudt6, Qpctl, Pigw, Entpd5,
Col5a2, Rbm4, Haus1, Lsm14a, Ddit4, Rad51b, Tmem176b, U2af1, Acap2, Tcta, Lrrtm3, Mycbp, Mprip, Tm2d1, Smim10l1, Zbtb20, Pole, Zscan2, Arsb, Endov, Bloc1s2, Fgd6, Rab34, Sf3b6, Sf3b3,
Eif2b5, Wdr7, Cpsf4, Vgll4, Kank2, Ctnnbl1, Dnal4, Nptn, Slfn8, Dlgap1, Tmem248, Gpatch1, Mideas, Phf21a, Trim37, Ppp1r12b, Vcan, Morc2a, Entpd1, Kmt5c, Eif2ak2, Axin2, Stambpl1, Commd8, Pax5,
Kdelr2, Mtus2, Pclaf, Ppil6, Itga8, Pa2g4, Atp2a2, Pde4b, Cdc26, Brd3, Chodl, Rbm20, Fam193a, Mmaa, Hpca, Echs1, Pomp, Cpne5, Riok2, Scg2, Mtmr12, Tle3, Aarsd1, Cgrrf1, Crlf3,
Ccnt2, Rtf2, Phyh, Itpr3, Draxin, H2ac21, Trim28, Ppp3ca, Sgsm2, Dnah1, Rnf166, Hadh, Kat14, Skp2, Smc6, Polr1g, Cnot6, Nars1, Syce2, Gpr157, Pbld1, Wapl, Fkbp11, Stmn2, Cramp1,
Zfp712, Cdyl2, Rab5b, Srf, Fbxo33, Kdm5a, Slc16a3, Mybl2, Fbxo38, Mgst1, Bsn, Psmc3ip, Hoxa4, Wwtr1, Fbxl21, AI854703, Tceal9, Rundc3b, C2cd4a, Nrip3, Kpna7, Mfap2, Pex13, Amd1, Krabd3,
Ncoa4, Atg9a, Aars1, Efcab10, Dnajc9, Tnfrsf21, Magt1, Abraxas2, Hspa4l, Rbm11, Trp53inp1, Tmod2, Prpf8, Thsd1, Spry4, Dlk1, Zfp428, Prepl, Ebf1, Actl6a, Sart1, Rb1, Asnsd1, Rpl18, Snx29,
Hook2, Parp2, Smyd4, Fyco1, Susd3, Nr6a1, Nhsl1, Gmeb1, Cnep1r1, Itm2c, Tmed9, Hgfac, Ccnf, Tmem126b, Poll, Cenpe, Nav3, Cd46, Lbr, Map10, Arl3, Dux, Peak1, Zfp787, Hmbox1,
Ap1b1, Cd82, Ppp1r15b, Exosc1, Ing1, Tox, Ccdc122, Zfp747, Atxn7l3b, Sult6b1, Kctd7, Ankfy1, Golm1, Zfp101, Plekhh2, Gkap1, Rpl7l1, Nfatc2ip, P2rx4, A330017A19Rik, Cdc7, Prdm10, Bclaf1, Il1r2, Rsl1d1,
Slk, Ikzf5, Pnkd, Lpin1, Dcaf11, Mettl22, Rfc2, Trmt61a, Fos, Mn1, Cap2, Mov10, Tzmp1, Snx2, Ctu1, Fubp3, Cibar1, Fpgt, Mrps33, Ptch2, Nipsnap3b, Fbxl12, Actg1, Mgat3, Cystm1,
Mroh8, Mid1, Emd, Hspbap1, Dscc1, Cdyl, Wdsub1, Atrn, R3hdm4, Psmg3, Senp7, Cinp, Ak8, Anp32b, Paip2b, Ndufa11, Nol11, Paqr8, Rorb, Slc25a4, Pdcl, Zbtb38, Ralgapa1, Mon1b, Dyrk3,
Nphp1, Fbxo10, Tspan18, Rab21, Ppargc1a, Gins4, Pcnx3, Bcl9l, Il4i1, Gtf2a1, Ecd, Map3k10, Kdm4c, Tmem59l, Hacl2, Ogfrl1, Kctd20, Cmtm8, Dtymk, Poc1b, Flt3l, Hap1, B3galnt2, Mapre1, Ccin,
Tor1b, Supt16, Rcan1, Ugdh, Lrrtm4, Dnajc10, Ddx3x, Elp3, Nsmce4a, Ano10, Mxra8, Nmbr, E130116L18Rik, Cbr4, Cfap298, Slc25a14, Ctsl, Pdxp, Edc4, Cnpy4, Trib2, Nrxn3, Psma4, Babam2, Pdzd8,
Scmh1, Ccdc88c, Ppp2ca, Psme3, Pgap1, Gtpbp3, Zdhhc8, Ap5m1, Cdc14b, Slc36a1, Tamalin, Ttc19, Top3b, Slc39a14, Penk, Zranb1, Calcrl, Fchsd1, Commd6, Senp1, Nsun4, Pdxk, Lrguk, Ufl1, Polr1h,
Styxl1, Mlf1, Scnn1g, Sh3pxd2b, Ovca2, Edem1, Dhx36, Proser2, Pspc1, Por, Lingo1, Fgd4, Rnf24, Tspan11, Fnbp1l, Cops7a, Uchl1, Kif3b, Phc2, Cemip2, Wdr44, Ssrp1, Rgcc, Mpzl3, Ndufs3,
Ubxn7, Nsun2, Lsm1, Rab28, Chrm5, Zfp493, Ccar2, Mief1, Tm7sf2, Rpl3, Cdh24, Zfp944, Syn3, Gsn, Qrsl1, Bbs5, Fam162a, Tceal1, Rab43, Zfp2, Kcnj2, Nr2f1, Tmtc4, Zfp609, Zfp995,
Abca4, Gtpbp2, Tcn2, Ephb3, Zfp410, Rbm12, Krit1, Tmem151b, Dnajc1, Ctsd, Vhl, Usp34, Sec62, Ibtk, Fbxo7, Fgf7, Zfp467, Aldh1a3, Ttll6, Twf1, Itpkb, Msl3, Nfx1, Coa8, Map3k7,
Rpl41, Zfp280d, Rnf10, Rimkla, Galnt5, Map6, Coq10b, Unc13a, Eif4g2, Ccdc167, Klc4, Slc2a13, Cdk2ap1, Omp, Pml, Msl1, Itgb3bp, Ccdc85a, Sde2, Pals2, Mex3c, Mafb, Med15, Pkmyt1, Arf6,
Tpd52l2, Gpc5, Dynlrb1, Dync1h1, Cnot7, Sugt1, Spats1, Rai1, Gnptab, Tbxas1, Ppp4r1, Meis1, Pwwp2a, Pim3, Garem1, Coq3, Dlc1, Slc2a10, Rbm15b, Mblac1, Ube2j1, Alg3, Emc1, Cpe, Tsc2,
Bmpr1b, Resf1, Mycbpap, Med12, Gm5113, Ak9, Eif3l, Med6, Cyth2, Zcchc2, Trap1, Slmap, Prmt7, Gnl1, Spata20, Ptges, Pcmtd2, Katnb1, Dync2li1, Gpc1, Mctp1, B230307C23Rik, Paics, Rybp, Xkr5,
Arl5b, Sipa1l1, Impdh2, Nck1, Myt1l, Clic4, Arpc4, Ddx27, Brdt, Med26, Adck5, Foxred1, Misp3, Slc25a25, Yars2, Xpnpep3, Mrpl39, Eif5b, Ribc2, Tcf12, Slc4a2, Arfgap2, Myo9a, Mmab, Mdp1,
Srp19, Dnmt1, Tsr1, Cbfb, Dcaf7, Plscr3, Bloc1s5, Styxl2, Id1, Zcchc9, S100a10, Nt5c2, Wdr18, Zfyve26, Mau2, Arf2, Ulk3, Ddx23, Mdfi, Depdc1b, Sumf2, Ccdc14, Tnc, Scrt2, Mmd,
Rpl7, Tsacc, Ier3, Akr1e1, Eef2, Cd44, Ociad1, Abcc5, Gatad1, S100a4, Tmem25, Inpp1, Irf2, Otud6b, Inha, Zfp384, Zfp800, Hpse2, Lig3, Lamp2, Nr4a3, Rpl28, Kbtbd4, Srek1ip1, Lnpep,
Virma, Ercc2, Anxa6, Rbm7, Amer2, Efhd2, Mgrn1, Fn1, Tmem266, Mst1r, Znrf1, Ca14, Cstf3, Znhit3, Gm13283, Mterf4, Hal, Fh1, Dock6, Sub1, Gm21905, Tra2b, Depdc1a, Tigar, Ppp6c,
Lsm10, Mrpl54, Prkcd, Uxt, Yipf2, Slc38a10, Slc9d1, Rtca, Tnfrsf23, Snx16, Usp30, Cdk5rap1, Troap, Enoph1, Fyb1, Tom1l1, Hs3st3a1, Rpl26, P4htm, Limd2, Larp4b, Slain2, Aptx, Pcdhgc5, Fuca1,
Mrpl32, Rgl2, Itsn2, Col1a1, Hist1h2ap, 1700064H15Rik, Hdac4, Chordc1, Pex10, Ypel3, Eif2b3, Klhdc4, Elf2, Sys1, Tusc3, Prdm4, Sestd1, Atxn7l3, Cep250, Scarb1, Dap3, Tppp, Tspan33, Smarcc1, Nadk2,
Atp5mc1, Nolc1, Gatb, Mex3d, Cacna1a, Dtwd1, Ttpal, Arl6ip5, Plekhf2, Crtc2, Stk16, Eipr1, Fam234b, Pik3c2a, Ldlrad3, Rps12, Ing3, Meak7, Ctbp1, Rnf126, Lmf2, Isoc2a, Prkra, Gamt, Gng11,
Ubr4, Hoxa7, Ammecr1l, Cenatac, Bms1, Fam220a, Ywhab, Gng7, Ttc39b, Snrpd1, Fiz1, Ndrg1, Uck2, Khnyn, Atp5f1c, Ptch1, Crabp2, Dhfr, Atg2a, Copb2, Clcn3, Gps2, Pcdh7, Pfkfb2, Slc43a2,
Mab21l1, E2f4, Pinx1, Coa5, Atoh8, Neurl1a, Pappa2, Nap1l4, Eno2, Ccdc78, Rab3il1, Kri1, Fbxo9, Mzt2, Stam2, Cul4a, Mgst3, Thoc1, Ranbp6, Psmb7, Itgb1bp1, Ctps1, Fntb, Dhrs3, Rrm2,
Iars1, Cep76, Rmi1, Ccni, Aasdhppt, Mypop, Armcx1, Rbm45, Ncbp2as2, Opa1, Ndufs8, Rflnb, Exoc3, Fstl3, Cers1, Bach2, Pih1d1, Trim2, Fancb, Zfp69, Armc1, Nacc1, Rad17, Ap1g1, Lrwd1,
Pigb, Med18, Cops2, Tmem222, Lmtk3, Tsc22d1, Limk1, Iffo1, Nub1, Dus3l, Rhoq, Jak1, Bod1, Mcm3ap, Gle1, Ptbp3, Accs, Cep135, Cltb, Pds5a, Plxdc2, Lrfn4, Anxa5, Rangap1, Oxld1,
Rnf150, Nectin3, Brwd1, H2bc12, Gm3625, Gm10720, Gmpr2, Pbx4, Kif16b, Ccdc40, Elac2, Med12l, Ddx54, Plp2, Nrp2, Med22, Cdc25b, Peg12, Shkbp1, Foxp4, Fkbp2, Pcmt1, Nherf1, Cntn6, Zfp46,
Eif5a, Paip1, Pex5l, Zc3h12c, Blvra, Gapvd1, Abhd12, Orai2, Ofd1, Gsk3a, Zbtb3, Kcna1, Sphk2, Postn, Egr1, Rbck1, Itgb1, Lmo7, Ube2i, Kcnt2, Bcar1, Zbtb1, Pcdh12, Snx11, Tmem216,
Tmem132a, Prkar2a, Knop1, Crebl2, Pkn2, Phf13, Zmynd8, Trpm8, Ddx6, Rps6kb1, Gripap1, Rims1, Ptger4, Ppm1e, Eif1, Erbb3, H2bc9, Vars2, Slc25a53, Specc1, Jagn1, Trim23, Rab11fip1, Rad50, Rock2,
Taf1b, Pdp1, Copb1, Rcbtb1, Wwox, Dph6, Pex3, Nudt22, Fry, Inppl1, B3galt1, Tdg, Tap1, Pank4, Pgpep1, Cryaa, Clk1, Rasl11a, Pkdrej, Junb, Chchd6, Zfc3h1, Golm2, Pitpna, Cdca8,
Tsc22d2, Tshz1, Peli3, Parn, Gm5148, Mlh3, Polr2f, Fzd2, Ntan1, Nae1, Usp4, Cep128, Afg1l, Ppp1r13l, Inhca, Hilpda, Prtn3, Ube2ql1, Mfsd2b, Ociad2, Tfip11, Atp5po, Inca1, Gm29427, Zfp799,
Noc2l, Plcb1, Fmn1, Chpf2, Slc35c1, Elovl5, Bmp8a, Pomk, Crtap, Slc22a15, Pvr, Gm6133, Gdf6, Sparc, Bhlhe41, Ncstn, Mark3, Pelo, Mad1l1, Cndp2, Zbtb21, Micos10, Glra1, Nek1, Arid1a,
Prrg3, Asap3, AA986860, Robo1, Tsen15, Arcn1, Sh3glb1, Fra10ac1, Gnai1, Adat1, Hyal1, Aen, Arhgef10l, Utp15, Tmem183a, Ddx31, Pet117, Rpap1, Sgcb, Taf15, Zfp518a, Kbtbd6, 2610318N02Rik, Mdga2, Ppp2r2d,
Rps29, Tlr12, Sesn3, Cct4, Fbxl7, Stxbp5, Med1, Pla2g2d, Bcl7a, Pitpnm3, Get1, Rab24, Rpl31, Fbxo21, Aatk, Naa12, Nsmce3, Galnt1, Bcas2, Ppan, Tmem109, Shank2, Cpt2, Wbp11, Zscan29,
Khk, Rad9a, Sox11, Usb1, Enpp2, Gm10964, Atg4b, Kitl, Kmt2a, Larp7, Smndc1, Slc16a7, Ccsap, Nek8, Glmp, Npnt, Ube4a, Prkar1b, Plxnd1, Haus7, Tmprss15, Ube2q2, Fndc4, Ublcp1, Nprl3,
Atf4, Usp15, Jazf1, Tex26, Dpcd, Chl1, Atp6v1f, Pacsin2, Lysmd3, Fahd2a, Hspa5, Ppp4r2, Mageh1, Snai2, Nipsnap3a, Dap, Pus1, Sfr1, Rchy1, E2f5, Mix23, Afp, Ppcdc, Ppp1cb, Dhcr7,
Pdgfa, Pea15a, Rtl8c, Synj1, Gbf1, Carnmt1, Scd2, Ahi1, Tex261, Iftap, Ddx47, B4gat1, Bud13, Nup205, Hsf3, Adprhl1, Otor, Zfp1006, Cs, Rtn1, Mapk10, Ythdf3, Cdkl3, Plcb2, Arl8a,
Olfm3, Cbx6, Mospd2, Atl2, Pum3, Setd3, Fgd3, Zfp9, Naa60, Mylk3, Tbkbp1, Exosc8, Spag5, Smarca4, Hspa14, Ppp4c, Arf4, Ankmy2, 4930404H24Rik, Btbd7, Vax2, Sptlc1, Cog8, Yeats4, Pus3,
Fxr2, Ppp1r11, Mtnr1a, Rbbp8nl, Cd109, Tgif2, Megf11, Saxo6, Lins1, Dnm2, Slc31a1, Mrps14, Mapda, Tead3, Mrpl58, Ints2, Snrpd2, Atp5mj, Qtrt1, Neil3, Shld1, Leprotl1, Tmem18, Sh3rf3, Tmem128,
Traf2, Stk32c, Timm44, Rfx1, Cep290, Thap3, 4930558K02Rik, Kctd17, Eml1, Gm12830, Loxl1, Tmx2, Zfpm1, Edar, Vrk2, Dync1li2, Saal1, Tmem14a, Arhgef12, Ccdc181, Mmadhc, Ndufb4, Ppp1r9a, Gabpb2, Ccser1,
Mef2b, Eif2ak3, Prc1, Nav1, Tomm7, Pmm1, Anpep, Akap11, Galr3, Yju2b, Rab36, Rbl2, Csrp1, Eeig2, Rnasel, Il3ra, Raver1, Tnfaip2, Utp18, Xrcc5, Asph, Tubg1, Upf1, Ddi2, Slc25a16,
Pogk, Dlgap5, Ssb, Acsl3, Rad9b, Mettl25b, Zfp383, Btbd8, Fbxo46, Pus10, Eya4, Sdhc, Eno4, Akap8l, Hnrnpa2b1, Upp2, Lsm3, Hps5, Srm, Gli1, Tcea3, Arvcf, AW146154, Fdx1, Ly96,
Kcnj11, Srgap2, Nf2, Dedd2, Herc4, Mlycd, Lamc1, Nlgn2, Dnajb12, Rpn2, Lrch1, Pprc1, Prune2, Coxfa4l3, Cdkn2b, Foxred2, Klf15, Lmna, Cirbp, Cenpf, Irs2, Slc25a44, Lrrc56, Clpx, Tbccd1,
Mex3a, Kpna1, Get4, Rev3l, Cd59a, Me2, Mgat4b, Commd9, Vim, Dbr1, Ngdn, Loxl3, Zfp335, Rab40b, Agfg2, Spop, Pde10a, Glg1, Tiprl, Retreg3, Gli2, Sbf1, Xkr8, Mark2, Exoc2,
Ch25h, Lrrc61, Cacna1b, Stard6, Bloc1s4, Samd13, Ap3b1, Nadk, Tatdn2, Ten1, Vcf1, Zfp513, Ankrd42, Slc68a2, Fkbp10, Akain1, Fbxw4, Dnajb2, Tomm70a, Bbs4, Dennd5a, Rab32, Ncbp3, Stat3, Arhgap22,
Spring1, Net1, Tmigd3, Kif18b, Spc24, Pxn, Plod2, Boll, Spty2d1, Thap7, Timp3, Mfsd11, Khdrbs3, Gpatch11, Nfe2l2, Pip5k1a, Cysrt1, Npm1, Strn3, Abitram, Cdnf, Rnaseh2a, Pkn3, Fam20c, Gstm4,
C1ql1, Slc35f6, Psmd4, Ctnnd2, Cuedc2, Bcl7c, Cpxm2, Ogdh, Cnp, Tef, Abca13, Mrps12, Capn10, Tgfb1i1, Tsn, Azi2, Baalc, Gnai2, Shc1, Slc4a1ap, Cpq, Trmt11, Oxgr1, Zfp830, Nlk,
Rab7, Tesmin, Zc3h13, Lhfpl6, Ube3a, Cacna1c, Smarca5, Cstdc2, Tecpr2, Acp2, Tmed1, Aicda, Nt5c, Sdha, Cd2ap, Rab5if, Setd5, Zfp90, Chchd3, Pard6a, Abcf2, Wee1, Traf3ip2, Hoxd1, Eftud2,
Smarcd3, Ift25, Mxd1, Asb7, Bcl3, Fam8a1, Lrrc28, Sh3bp2, Smad6, Usp36, Atp8b2, Snx13, Rad54b, Cpeb2, Dmrta1, Cox7a2, Myg1, Cd1d2, Ramac, Cd81, Cnbd2, Adk, 2310057M21Rik, Slc25a51, Rpusd2,
Zfp568, Hdhd3, Mapk1ip1, Pgap2, Tmem126a, Lpar4, Gtf3c2, Sema6c, Gabra1, Pde5a, Calcoco1, Mgat2, Slc60a1, Fbxo5, Snap23, Timp2, Pxmp2, Lrrc4b, Eif3c, Slc26a6, Vangl2, Maml1, Ets2, Chac2, Gramd4,
Unc5b, Ints5, Isyna1, Smarcd1, Msantd3, Llgl1, Tlk1, Aida, Lypla1, Rhoj, Marveld1, Fosl1, Dld, Pdpr, Tafa2, Rpusd3, Ccdc136, Pik3r5, Ca3, Cebpz, Stkld1, Ubr2, St6gal2, Azin1, Smpx,
Fam174b, Zc3h18, Cbx5, Stard13, Slc38a2, Dlg3, Agbl5, Stoml1, Sack1d, Drg2, Ppp1r37, Shmt1, Sdhaf3, 4930444P10Rik, Pitrm1, Hoxa3, Mgarp, Nipal3, Hic1, Tbx15, Tmem256, Fam161b, Kifap3, Ss18l1, Mcm9,
Fam32a, Ttc34, Haghl, Ndufs6, Tbcel, Il33, Gm266, Dnajc18, Olfm1, Pygl, Soat1, Abcd2, Sgtb, L2hgdh, Pced1b, Klhl20, Fam174c, Rap2c, Tmem268, Irgq, Klhl5, Zfp948, Dnmt3a, Urod, Rnf2,
Angel2, Cbx8, Zfp213, Cdk1, Rabgef1, Zfp628, Tnip2, Trappc4, Colgalt1, Serpinb7, Trim24, Nipbl, Fam216a, Tasor, Nell2, Pop5, Rpl30, Aftph, Xrcc3, Nrbf2, Borcs6, Taf12, Pou2f2, Zfp51, Fam3c,
1700010I14Rik, Aspscr1, Rabl6, Psph, Oga, Itfg2, Rnf19a, Josd1, Plgrkt, Gpatch2l, Phf23, Atp5mg, Zbtb40, Pqbp1, Syt2, Sec31a, Spdl1, Vcp, H1f0, Zmat3, Mecr, Pcyox1, Agpat1, Ccnb1, Ccm2,
Ntsr2, Trex1, Lrrc24, Gtf3c5, Shisal2a, Zfp30, Znhit6, Gm12258, Sik2, Vmp1, Slirp, Gm4861, Mta2, Sft2d2, Map1lc3b, Rnf135, Megf10, Det1, Pkm, Yjefn3, Bicd2, Slc35a1, Dmc1, Ptprs, Upf2,
Dab2ip, Ccdc15, Lcmt2, Vps33a, H2bc27, Entpd6, Terf2, Hps3, Kmt5a, Sh3gl3, Snx17, Adgra3, Tmsb15b1, Ddit3, Msh2, Fgd1, Ncald, Tent4a, Mlh1, Kctd5, Tcirg1, Pdzrn4, Sirt4, H2ac11, Cdv3,
Dhx35, Stag3, Zfp771, Gramd2b, Casp6, Uvrag, Vill, Hdac7, Zfp386, Zfp65, Snx1, Adap2, Akr1c14, Ccdc71, Sgk1, Tmem127, Arfgap1, Kctd12, Mea1, Ogfr, Pola1, Washc4, Fundc2, Kansl1l, Rnf214,
2810021J22Rik, Morf4l2, Mpv17l2, Irf2bpl, Fen1, Maged1, Actl6b, Thsd4, Tmf1, Akt2, Gm20517, Tarbp2, Tbrg1, Spata3, H2ac25, Trp53i11, Sbspon, Mlxipl, Aamdc, Daam1, Zfp729b, Mettl23, Rack1, Vamp5, Rccd1,
Senp5, Cenpa, Dcn, Rfxank, Wtap, Nop2, Zfp664, Ythdc1, Nifk, Fgfr1op2, Narf, Mrpl35, Lrrn3, Spsb4, Chchd7, Bcr, Garre1, Pdha1, Racgap1, Zbtb33, Epb41, Ctnnal1, Tmem168, Golph3, Marchf2,
G3bp1, Atp1a1, Gm10717, Smpd5, Eapp, Hnrnpr, Rnf8, Agrp, St6galnac5, Gpat4, Sfrp2, Cct3, Edrf1, Ccser2, Snx5, Ttc21b, Ndfip2, Klhl28, Gm5617, Zup1, Fam180a, Rspry1, Fcor, Stambp, Ddx43,
Isca2, Apc, Igfbp4, Bmp3, Nbdy, Ubr5, Sec61g, Ltn1, Ghitm, Gtf2ird1, Tmem158, St6gal1, Rmdn1, Syt7, S1pr2, Mmd2, Bnip1, Aimp1, E2f2, Pgd, Tm9sf1, Wbp4, 4930503L19Rik, Nme5, Fam171a2,
Rab37, Fam181b, Xpa, Tanc1, Xpo6, Shprh, Ccnd2, Crlf2, Immt, Cdk10, Wdfy1, Vps50, Lyrm1, Kif19a, Ror1, 2700049A03Rik, Asf1a, Acp1, Zfp248, Pdia4, Clxn, Dync2h1, Cox5b-ps, Sacs, Ubox5,
Copg2, Mapk15, Ankrd10, Anp32a, Nectin1, Pex5, Ndufa3, Pak4, Hvcn1, Wdr37, Zc2hc1c, Gls2, Large2, Ddx39b, Plcxd3, Slc12a8, Lasp1, Creg1, Kptn, Coa3, Gan, Pde8a, Trpc7, Eef1e1, Acat3,
Susd1, Usp5, Psap, Mcmdc2, Rgma, Sbk1, Myo7a, Shroom1, Tmem163, Stx18, Arfip1, Ndufs4, Lpp, Gucy2e, Gas1, Map3k4, Trmt10b, Arhgap1, Slc25a29, Zfp652, Coq8b, Jmjd6, Zfp703, Rasa2, Ddx10,
Ccdc92, Acacb, Psme4, Gpi1, Rnf185, Dchs1, Ccdc88a, Map6d1, Grb2, Usp1, Ciao1, Myo19, Rpl27a, C1qtnf7, Epb41l3, Togaram1, Aqr, Abhd8, Foxo4, Adam9, Prpf40b, Ezh2, Ccdc69, Wdr62, Cox14,
Med10, Cyb5r4, Lrrd1, Fzd5, Zfand3, Mta3, Fggy, Emp2, Morn5, Bpgm, Lrrc27, Pla2g4e, Psmb6, Nufip2, Nfkbib, Jpt1, Phykpl, Tmem135, Pdxdc1, Dlg2, B9d1, Paxbp1, Rhou, Uhrf1, Slc31a2,
Tnk2, Baiap2l1, Plxna1, Surf6, Usp42, Rps6, Ggnbp2, Hgd, Rps28, Rpl4, Oas1b, Synpr, Metap2, Sf3b2, Mgme1, Ccpg1, Rps6kc1, Uqcrh, Zfp788, Mdn1, Pld2, Pggt1b, Parpbp, Siah2, Eef2kmt,
Ksr1, Ube2c, Bmyc, Rab13, Cacna1h, Adgrb3, Zzef1, Uso1, Nab2, Coro1a, Zap70, Dnm1, Pfkp, Iqgap3, Il10ra, S100pbp, Rbm10, A730061H03Rik, Fkbp15, Csnk1g1, Tpgs1, Rabepk, Srrm2, Dusp12, Fbxo25,
Bbs2, Nudcd2, Rwdd1, Inpp5a, Itpr1, Osbpl9, Cdr2l, Ankrd29, Slc25a28, Hspb1, Pstk, Adgrl2, Polr1e, Wbp2nl, Nmnat3, Liat1, Ift56, Mrpl21, Tulp3, Nim1k, Gins3, Arhgap33, Cdc42, Phactr2, Zfp617,
Sema6a, Mastl, Ypel4, Cab39, Angpt1, Nudt2, Cpped1, Ptprj, Surf4, Zc3h8, Mvb12b, Ints4, Cacng2, Gnpat, Ears2, Fam187b, Mapk3, Atp2c1, Vwa8, Tbl2, Pfn3, Trmt112, Larp1, Glis1, Sufu,
Nosip, Unc80, Nr4a2, Ufm1, Mtmr4, Ankrd54, Fam3a, Dimt1, Rrp12, Sell, Rapgef6, Dync1i1, Znhit1, Aph1b, Gpr88, Kif15, Csrnp3, Ppp3r1, Haus2, Fbxw2, Cyth1, Cep83, Pcdh8, E2f3, Igbp1,
Zfp110, Rpf1, Dhx16, Pgls, Tnfrsf22, Atp9b, Aknad1, Hectd4, Ext2, Crip2, Pepd, Zfp747l1, Tjp2, Gpd1l, Igsf10, Cbll1, Txndc17, Tmem150a, Hoxb2, Polq, Rtl8b, Tmem97, Pcdhgc4, Sphk1, Fzd1,
Psmd3, Pacsin1, Pdhb, Spryd3, Fanci, Gm10762, Rassf5, Ddias, Cept1, Akap1, Prim1, Dtx2, Chrnb1, Col23a1, Strn4, Rbbp5, Tmem120a, Uqcc1, Marchf6, Mettl9, Sack1g, Taldo1, Nemp1, Patz1, Hoxc5,
Pou3f3, Nt5dc1, Poc1a, Cct8, Ak4, Tmem41a, Cryz, Dnph1, Robo3, Rhobtb3, Csnk1g3, Fam193b, Capza1, Zfp146, Vps35l, Nktr, Plekhm1, Pdrg1, Gipc2, Mdh2, Frmd5, Lrrc58, Gfod2, Supt7l, Gadd45g,
Gpr176, Trnau1ap, Reps1, Impact, 9530068E07Rik, Dgcr2, Gipc1, C2cd5, Sirt7, Mbtd1, Nme1, Adamtsl1, AU041133, Hcfc2, Rasgrf1, Golgb1, Rmnd5b, Xrra1, Snx4, Pdzrn3, Arpc1a, Sh3bgrl2, Skic3, Ndufb5, Mtcl2,
Sec22a, Kat5, Eif4g1, Krr1, Zfp971, Gnal, Dst, Usp37, Cep89, Dennd5b, Nbr1, Psmb2, Mrpl53, Rps16, Ttll11, Prmt5, Mthfd1l, Stx11, Ddx24, Eloa, Rnf122, Wdr5b, Aqp11, Tubgcp3, Abl1,
A730049H05Rik, Lzic, Dcph1, Chchd1, Pam, Krtap14, Pgm2l1, Tmod3, Yaf2, Lrfn3, Adat3, Kif22, Rpain, Hint3, Prkar1a, Tmem37, Mrps10, Cradd, Oip5, Zmynd10, Smarcad1, Cfap52, Noxo1, Park7, Ciao2b,
Tpm4, Fhad1, Gm20422, Slc10a6, Fam76a, Lrrc47, Ulk4, Glcci1, Osgin2, Mrpl41, Abracl, Pank2, Brsk1, Pcdhgc3, Blcap, Cand2, Ipo4, Creb5, Fbxo28, Ssu72, Cpeb3, Txnrd2, Foxm1, Slc30a9, Armc3,
Nelfb, Tll2, Bscl2, Iah1, Afg3l2, Bend5, Nup43, Cep57l1, Wdr75, Eif3f, Gng3, Fbxw8, Txndc12, Timm17b, Rbms1, Eif4enif1, Erlin2, Atp5f1d, Rp2, Rpl12, Prodh, Minpp1, Ccnh, Tspan3, Vps26c,
Dgkz, Zfp963, Nsd3, Gpam, Dnajc3, Agl, Fcmr, Smok2b, P3h3, Arhgef16, Cables1, Dynlt2b, Mettl4, Zdhhc23, Natd1, Kif26b, Megf9, Serpinb6a, Nkd1, Emc7, Tbc1d8, Ube2l3, Ahcyl1, Txndc16, Gmnn,
Cntd1, Mllt3, Letm2, Slc38a9, Ddx21, Nop9, Abce1, Dusp7, Disc1, Ranbp9, Cct7, Kin, Ccdc150, Pabpc4l, Focad, Sgf29, Gm10382, Bzw2, Rfxap, Rab3gap1, Rac3, Srsf1, Prnd, Mnmip1, Adam19,
Eloc, Fcgr3, Mif4gd, Lrch4, Lrba, Rmi2, Set, Irf8, Cc2d1b, Ncoa2, Rbbp6, Cuedc1, Pygo1, Zfp738, Spats2, Prkd3, Ptpn3, Fau, Nup54, Pak1, Ogfod2, Irak1bp1, Tmem87b, Spock1, Tsku,
Tmed3, Commd1b, Hmgcs1, Tnfaip3, Tra2a, Clrn2, Ptk2, Rapgef2, Invs, Nedd4, Csk, Sfmbt1, Tubg2, Jtb, Slc7a8, Sptbn4, Ripor2, Snrpb, Catsper2, Cdk14, Dnajc21, Slc38a1, Gorasp2, Zfp182, Klhdc1,
Tcp1, Xrn1, Gm10644, Cldn19, Tgfbr1, Gabarap, Spaca1, Npepps, Rhod, Lfng, Ccdc39, Eif5, Ndufa2, Notum, Scand1, Vat1, Nusap1, Mettl13, Tpk1, Ilkap, Pcca, Dgke, Cops3, Dnm1l, Fbxo44,
Setdb2, Eva1b, Slc25a20, Epop, Mki67, Psmb1, Vps53, Slc39a10, Denr, Lsm14b, Fastk, Pex7, Klhl10, Hspg2, Ikzf2, Slc2a12, H2bc4, Ttc39d, Nfkbia, Rnf121, Mgmt, Dner, Nubp2, Inip, Nkain2,
Iqsec1, Rbm42, Adck2, Cyrib, Nagk, Phka2, Pan2, Rps15a, Plcxd2, Zmat1, Pip4k2a, Scpep1, Nhlrc2, Zdhhc5, Svbp, Fkbp4, Scai, Pacrgl, Cwf19l1, Cox11, Czib, Hoxb5, Jph4, Nfrkb, Epha2,
Mpp7, S100a8, Btbd9, Sin3b, Arl4c, Kyat1, Alkbh4, Zfp318, Thbs2, Pmfbp1, B4galnt1, Lrrc59, Zfp414, Ythdf1, Chpf, Pigt, Chmp1a, Alg13, Yy2, Stra6, Ncor2, Col11a1, Efhc1, Cdk5rap3, Lsp1,
Fxr1, H1f3, Rbm8a, Klhl36, Lpcat4, Ghrh, Dnaja3, Ciao2a, Ryr2, Sdr42e1, Plau, Heatr5a, Dipk1b, Tekt2, Ptpn12, Necap2, Eif2b4, Eef1d, Trmt10a, Rps6ka5, Ascc3, Nedd1, Trib3, Tha1, C1ql4,
Tbk1, L3mbtl3, Rbks, Hmx1, Trappc13, Sharpin, Zzz3, Atf6, Zfand5, Pde3b, Asb3, Nfu1, Septin11, Klhl25, Gtf2h2, Gstt3, Cercam, Zbtb6, Zfp58, Cmpk1, Smagp, Hars2, Ypel2, Cd276, Cep120,
Ect2, Zswim9, Cfap299, Rom1, Zfp637, Rbm24, Sh3d19, Gria4, Ap1s2, Maip1, Tmbim6, Wdr45b, Bok, Wiz, Ccdc57, Tram1, Wdr73, Rnf182, Mrpl45, Fbh1, Chd6, Ift172, Cdk2, Epas1, Zfp512,
Tnks2, Dcaf17, Hhip, Cars1, Rida, Mcur1, Prdm15, Grid2ip, Rbm46, Atxn7l1, Aass, Luc7l2, Bmp7, Gpatch8, B3gnt5, Cnksr3, Glo1, Nbn, Ccdc47, Farsb, Ascl4, Pex26, Vma12, Slc7a7, Pih1d2,
Selenoo, Nfia, Zscan12, Atp6v1c1, Hsd3b7, Tjp1, Cdiptos, Fbxl18, Aplf, Ufd1, Atg13, Cdc37, Zfp112, Ppid, Cltc, Epha5, Rpgrip1l, Cdh7, Rab6a, Purb, Tada2b, Myo1b, Clec11a, Tstd2, Ccdc28b,
Zfp677, Depdc5, Crispld1, Pigh, Tspan6, Nfasc, Frg2f1, Prmt9, Iqck, Cpsf6, Os9, Caml, Slc16a10, Prxl2a, Vrk1, Errfi1, Cdh3, Smad2, Ddt, Bfar, Pdk3, Plpp7, Sat2, H2ac4, Polr1has,
Slc25a17, Sp4, Araf, Zfp217, Ctr9, Ltv1, Sri, Prpf19, Cckar, Idua, Eif3b, Zfp804a, Ppfia1, Aldh2, Phf3, Lims2, Hoxa1, Gnas, Cotl1, Akr7a5, Cask, Aco2, Gm28043, Id3, Spdya,
Ubap1, Klf4, Smdt1, Septin1, Kpna4, Mdfic, Tm9sf4, Slc35a5, Rprd1a, Pdcd10, Akt1, Cacnb2, Ptgs2, Traj37, Msrb2, Nid2, Dhdh, Lsm6, Ccn2, Arhgap23, Ncapd2, Clasrp, Lig1, Niban2, Socs3,
Tbc1d24, Fdps, Clp1, Zpld1, Nedd4l, Macrod1, Slc25a22, Gid4, Htatsf1, Cenpv, Mrpl18, Pygb, Rhbdd1, Atcay, Eya3, Mob4, Nectin2, Gm14410, Gtf2f1, Ntn3, Wrnip1, Ubp1, Bag1, Cyc1, Rspo3,
Snrnp200, Btbd1, Ttc17, Zfp385b, Chp1, Atmin, Cep104, Samd8, Ralgapa2, Fam174a, Pou2f1, Tmem9b, Igfbpl1, Timm23, Cst3, Casz1, Sowahc, Fzd4, Insig1, Taf1, Lars2, Pla2g10, Ccnq, Rrp9, Tbc1d10b,
Spata4, Ccdc148, Uhmk1, Fto, Cfap157, D17H6S53E, Robo2, Grin1, Gna14, Bace2, Cep97, Mphosph10, Chmp2b, Msh5, Zfp608, Axl, Ino80, Krcc1, Mettl8, Efl1, Tspan4, Tmem263, Rtraf, Trrap, Lef1,
Klhdc8b, Batf3, Mogat1, Cxcl10, Zfp639, Copg1, Phlpp2, Vamp3, Dph1, Cenps, Foxo1, Mlst8, Rheb, Zbtb45, Tsen2, Nrdc, Gm27021, Crot, Zbtb35, Rpp38, Fbxl14, Exo1, Dmap1, E030025P04Rik, Ppa2,
Ccdc85c, Mtmr14, Gpc2, Zscan20, Olfml2b, Bcat2, Dapp1, Ahsa2, H2ac12, Pik3c3, Ccnjl, Pknox2, Ostc, Rasl11b, Creld1, Gcat, Dhrs13, Tph2, Birc5, Dapk2, Sox5, Fbxo45, Tigd2, Zfp868, Plpp3,
Glud1, Marveld3, Armh1, Sec23ip, Arnt, Adgrv1, Crbn, Foxj1, Serf2, Ppp2r5b, Alyref2, Igsf11, Tmem198b, Acap3, Plekhh3, Nos1ap, Edil3, Marchf3, Prr3, Ice1, Kansl2, Xpc, Acvr2b, Farp2, Caap1,
Slx4, Dnajc5, Snap29, Zfp846, Septin3, Chst11, Lifr, Lgr4, H3c1, Klf7, Neil1, Ppp4r3a, Mettl17, Mapkap1, Dnajc17, Rhob, Dhx15, Shld2, Vezt, Dpf1, Phlpp1, Adsl, Rbbp8, Slc22a23, Myl9,
Tamm41, Clasp1, Cfap221, Dffb, Blnk, Dohh, Smim8, Zfp579, Dpysl4, Rimklb, Zfp111, Helq, Ccnc, Gins2, Stau1, Vps16, Tvp23a, Nhlrc3, Bag6, Lbhd1, Echdc2, Lsamp, Zfp87, Zcwpw1, Kdm4b,
Pdgfrl, Ccdc174, Sgcz, Mpc2, Mzt1, Carmil3, Zfp74, Rita1, Kcnb1, Gpaa1, Plch1, Tasp1, Med25, Zfp607b, Haus4, Plin2, Ipo9, Hars1, Chsy1, Cfap46, Meltf, Tspan17, Dgat1, Slc25a27, Wrap53,
Ints8, Calb2, Rab35, Hmgcr, Ybx3, Hdac5, Pfdn2, Sertad3, Ube2l6, Comt, Cul1, Rab27a, Rd3l, Maml2, Ddx42, Zfp777, Rps6ka2, Pold4, Tubgcp2, Ankrd37, Zhx3, Psma3, Cdk6, Mtmr6, Golga2,
Zmym6, Naa38, Mettl28, Pkig, Clvs1, Cfap97, Mapre2, Rbfox3, Slf1, Pcdh17, Zfp354a, Mylk, Herpud2, Ppp1r1c, Idi1, Spata17, Aldh9a1, Rusf1, Dmac2l, Socs1, Suclg1, Apobec1, Zfp839, Ccdc86, Malsu1,
Rps6kb2, Taf6l, Arhgef7, Clhc1, Slc61a1, Fam98a, Rasl12, Acin1, Aig1, Fhl4, Nfe2l1, Gpr158, Fbxo11, Kdm3b, Prpf38a, Hsd17b8, Adgb, Slc52a2, Efna5, Orc5, Hnrnpab, Abraxas1, Pank1, Noc4l, Rbm48,
Pyroxd1, Ppp6r3, Galnt10, Pnn, Fmnl1, Pdpk1, Twf2, Fndc3b, Imp4, Cyb561a3, Slc39a7, Fbxw9, Adck1, Slc25a45, Arrdc3, Nicn1, Tnfaip8l2, Herc3, Enpp4, Zfp40, Hspbp1, Cx3cl1, Faap20, Hexa, Ccar1,
Setx, Eif3g, Clcn2, Qser1, Gpc4, Clpb, Fbxo41, Mtnap1, Prkce, Cxcl5, Brpf3, Ift74, Ankef1, Nat8f1, Kiaa0100, G430095P16Rik, Sap30bp, Galk2, Scara3, Mtap, Fuom, Polr3e, Thrap3, Tmem80, Rab3a,
Tmed5, Klf11, D16Ertd472e, Fam221b, Pxdc1, Ranbp2, Celf3, Nt5c3b, Rcn3, Spc25, Ubxn2b, Il1rl1, Gpn2, Papss1, Drc2, Sf3a2, Gsap, Hcfc1, Spryd7, Cyp26a1, Klf10, Mars2, Mocs1, Mcm2, Cabyr,
Cryzl1, Hirip3, Farsa, Rcor3, Tango6, Etfrf1

Transcription factor: Shox2 (SHOX homeobox 2)
